# MP_SPINNING

Organism: Mus musculus
Source: MSigDB 2026.2.Mm, Mammalian Phenotype Ontology

repetitive rolling of the body

Members (9):
Col2a1, Celsr1, Selp, Slc12a2, Myo7a, Bdnf, Usp18, Sele, Kcnq1

Exact source: MP:0001411
